# autosomal dominant limb-girdle muscular dystrophy type 1F

Organism: Homo sapiens
Source: GenCC gene-disease validity submissions

Genes (1):
- TNPO3 (transportin 3): moderate (autosomal dominant, Ambry Genetics); strong (autosomal dominant, Labcorp Genetics (formerly Invitae)) PMID:23543484 PMID:23667635; supportive (autosomal dominant, Orphanet) PMID:23543484; strong (autosomal dominant, PanelApp Australia) PMID:23543484 PMID:23667635

Identifier: MONDO:0012034
